# abnormal renal glomerular filtration

Organism: Mus musculus
Source: Mouse Genome Informatics, Mammalian Phenotype annotations of single-gene genotypes

anomaly in the process in which plasma is filtered through the glomerular membrane which consists of capillary endothelial cells, the basement membrane, and epithelial cells

Genes whose perturbation gives this phenotype (1):
- Clec2h (C-type lectin domain family 2, member h): Clec2h<tm1.1Apma>/Clec2h<tm1.1Apma> PMID:35318366

Further genes annotated to more specific terms (28):
Mas1 Ins2 Umod Slc4a5 Adcy3 Ren1 Col4a3 Parp1 Ptpro Kcnj1 Clcnkb Fxyd4 Abcg2 Myo1e Cybb Lgmn Ptgs1 Lamb2 Ermp1 Crim1 Magi2 Sgk1 Hnf1a Ptgs2 Gata5
Grm1 Kcnmb1 Vegfa

Identifier: MP:0013284
Parent terms: is a abnormal renal filtration
Child terms with annotated genes: abnormal renal glomerular filtration rate (25); abnormal glomerular filtration barrier function (4)
